EVX1 (even-skipped homeobox 1)
Homo sapiens, TFLink, small-scale evidence

Targets (1):
- GSC (goosecoid homeobox): inferred by curator [TRRUST]; PMID 29087512, 22178155
